Organism: Homo sapiens
Source: MSigDB 2026.2.Hs, GO biological process

Members (35):
- ADORA1 (adenosine A1 receptor)
- ADRA1A (adrenoceptor alpha 1A)
- BAIAP3 (BAI1 associated protein 3)
- CLN3 (CLN3 lysosomal/endosomal transmembrane protein, battenin)
- CNR2 (cannabinoid receptor 2)
- CNTNAP4 (contactin associated protein family member 4)
- CRHR1 (corticotropin releasing hormone receptor 1)
- DRD2 (dopamine receptor D2)
- GABRA4 (gamma-aminobutyric acid type A receptor subunit alpha4)
- GABRB1 (gamma-aminobutyric acid type A receptor subunit beta1)
- GABRB2 (gamma-aminobutyric acid type A receptor subunit beta2)
- GABRB3 (gamma-aminobutyric acid type A receptor subunit beta3)
- GABRG2 (gamma-aminobutyric acid type A receptor subunit gamma2)
- HAP1 (huntingtin associated protein 1)
- KCNK2 (potassium two pore domain channel subfamily K member 2)
- KIF5B (kinesin family member 5B)
- MDGA1 (MAM domain containing glycosylphosphatidylinositol anchor 1)
- NALCN (sodium leak channel, non-selective)
- NLGN1 (neuroligin 1)
- NLGN2 (neuroligin 2)
- NPAS4 (neuronal PAS domain protein 4)
- NPS (neuropeptide S)
- NPY5R (neuropeptide Y receptor Y5)
- NRXN1 (neurexin 1)
- PLCL1 (phospholipase C like 1 (inactive))
- PLCL2 (phospholipase C like 2)
- PNOC (prepronociceptin)
- SLC38A1 (solute carrier family 38 member 1)
- STXBP1 (syntaxin binding protein 1)
- SYN3 (synapsin III)
- TAC1 (tachykinin precursor 1)
- TACR1 (tachykinin receptor 1)
- USP46 (ubiquitin specific peptidase 46)
- ZDHHC12 (zDHHC palmitoyltransferase 12)
- ZDHHC3 (zDHHC palmitoyltransferase 3)

Set: GOBP_REGULATION_OF_SYNAPTIC_TRANSMISSION_GABAERGIC
regulation of synaptic transmission, GABAergic
Exact source: GO:0032228
